# cerebroside transfer activity

Organism: Homo sapiens
Source: Gene Ontology annotations
Aspect: molecular function
Evidence codes: IDA direct assay

Directly binding to a cerebroside and delivering it either to an acceptor molecule or to a specific location.

Genes annotated directly (2):
- PLEKHA8 (pleckstrin homology domain containing A8): enables, IDA (part of glycolipid transport; has input beta-D-glucosyl-N-octadecanoylsphingosine; has output beta-D-glucosyl-N-octadecanoylsphingosine) PMID:17687330
- PLTP (phospholipid transfer protein): enables, IDA PMID:9132017

Identifier: GO:0140340
Synonyms: cerebroside carrier activity
Parent terms: is a glycolipid transfer activity; is a ceramide transfer activity
